# nitric oxide catabolic process

Organism: Mus musculus
Source: Gene Ontology annotations
Aspect: biological process
Evidence codes: IDA direct assay; IEA electronic annotation; IMP mutant phenotype; ISO sequence orthology

The chemical reactions and pathways resulting in the breakdown of nitric oxide, nitrogen monoxide (NO), a colorless gas only slightly soluble in water.

Genes annotated directly (2):
- Cygb (cytoglobin): involved in, IMP PMID:28393874; IMP (part of negative regulation of nitric oxide-cGMP mediated signal transduction) PMID:28393874; IDA PMID:33334890; ISO; 1 more
- Por (cytochrome p450 oxidoreductase): involved in, ISO; IEA

Identifier: GO:0046210
Synonyms: nitric oxide breakdown; nitric oxide catabolism; nitric oxide degradation
Parent terms: is a catabolic process; is a nitric oxide metabolic process
